# Hyperprolinemia

Organism: Homo sapiens
Source: Enrichr library Rare Diseases AutoRIF Gene Lists
Set type: genes associated with a disease
Resource: https://amp.pharm.mssm.edu/geneshot/

Genes (40):
- AGA (aspartylglucosaminidase)
- ALDH18A1 (aldehyde dehydrogenase 18 family member A1)
- ALDH1A1 (aldehyde dehydrogenase 1 family member A1)
- ALDH1B1 (aldehyde dehydrogenase 1 family member B1)
- ALDH2 (aldehyde dehydrogenase 2 family member)
- ALDH3A1 (aldehyde dehydrogenase 3 family member A1)
- ALDH3A2 (aldehyde dehydrogenase 3 family member A2)
- ALDH4A1 (aldehyde dehydrogenase 4 family member A1)
- ALDH5A1 (aldehyde dehydrogenase 5 family member A1)
- ALDH6A1 (aldehyde dehydrogenase 6 family member A1)
- ALDH7A1 (aldehyde dehydrogenase 7 family member A1)
- ALDH9A1 (aldehyde dehydrogenase 9 family member A1)
- BDNF (brain derived neurotrophic factor)
- CA1 (carbonic anhydrase 1)
- CA3 (carbonic anhydrase 3)
- CBS (cystathionine beta-synthase)
- COMT (catechol-O-methyltransferase)
- CTNS (cystinosin, lysosomal cystine transporter)
- DGCR6 (DiGeorge syndrome critical region gene 6)
- DTNB (dystrobrevin beta)
- ENTPD5 (ectonucleoside triphosphate diphosphohydrolase 5)
- F2 (coagulation factor II, thrombin)
- F3 (coagulation factor III, tissue factor)
- GFAP (glial fibrillary acidic protein)
- HP (haptoglobin)
- IL6 (interleukin 6)
- MADD (MAP kinase activating death domain)
- MAL (mal, T cell differentiation protein (MAL blood group))
- MICA (MHC class I polypeptide-related sequence A)
- PAPPA (pappalysin 1)
- PNPO (pyridoxamine 5'-phosphate oxidase)
- PRODH (proline dehydrogenase 1)
- PYCR1 (pyrroline-5-carboxylate reductase 1)
- PYCR2 (pyrroline-5-carboxylate reductase 2)
- PYCR3 (pyrroline-5-carboxylate reductase 3)
- RHOA (ras homolog family member A)
- S100B (S100 calcium binding protein B)
- TANK (TRAF family member associated NFKB activator)
- TNF (tumor necrosis factor)
- VIT (vitrin)
